EPHA3 (EPH receptor A3)
Homo sapiens, KEA3, PhosD.All library

Content: substrates predicted by PhosD

Predicted substrates (269):
ABL1, ABL2, ACTN1, ACTN2, AIRE, AKAP17A, AKT1, ALK, ALYREF, ANKRD28, ASAP1, ASB3, BARD1, BCAR1, BCL3, BIN1, BMPR2, BMX, BRCA1, BSPRY, CAPN1, CAPNS1, CBL, CBLB, CD3E,
CD4, CD79A, CD79B, CD8A, CDC16, CDC27, CDK12, CDK18, CDK20, CDK6, CDK9, CDKN2A, CHUK, CLK1, CLTC, CRK, CSF2RB, CSK, CSNK1A1, CSNK2A1, CTR9, CTTN, CUL1, CUL2, CUL3,
CUL4B, DAPK3, DBNL, DEF6, DIDO1, DNM2, DYRK1A, ECT2, EGFR, EIF2AK2, ELAVL1, ENAH, EPHA3, EPHA5, EPHA7, EPHA8, ERBB2, ERBB3, ERBB4, EWSR1, FBXO6, FCGR3A, FCRL3, FER, FES,
FGFR1, FGFR2, FGFR3, FGFR4, FGR, FHL2, FLT1, FN1, FOXO1, FUS, FYN, GAB2, GHR, GRB2, GRK5, GSK3A, GSK3B, HCK, HDAC6, HIPK3, HLA-A, HLCS, HNRNPA0, HNRNPA1, HNRNPM,
IFNAR1, IFNAR2, IGF1R, IKBKB, IKBKE, IL1RAP, IL22RA1, IL23R, IL2RB, IL6R, IL6ST, IL7R, INPP5D, IRAK1, IRF3, IRF5, IRF7, IRS4, ITSN1, JAK1, JAK2, JAK3, KDM1A, KIT, KSR2,
LASP1, LATS1, LCK, LCP2, LEPR, LYN, MAP2K1, MAP2K4, MAP3K13, MAP3K14, MAP3K5, MAP3K7, MAP3K8, MAP4K1, MAPK1, MAPK3, MAPK8, MAPK9, MDC1, MET, MTOR, NCK1, NEBL, NEDD9, NFKB1,
NFKB2, NFKBIZ, NLK, NMI, NOTCH1, NXF1, PABPC1, PACSIN3, PAN3, PDGFRA, PDGFRB, PHLPP1, PIAS3, PIAS4, PIK3R1, PIM1, PLCG1, PML, PPP2CA, PPP2R3A, PPP5C, PRKACA, PRKCD, PRP4K, PTK2,
PTK2B, PTPN11, PTPN3, PTPN6, PTPRT, PXN, RASA1, RBM39, REL, RELA, RELB, RET, RIPK1, RNF2, RNPS1, RPA2, RPH3AL, RPS6KA5, RUFY1, RUFY2, RUNX2, SBK1, SCAF11, SGTA, SH2B3,
SH2D4A, SH3BP2, SH3KBP1, SHB, SHC1, SLA, SLA2, SLAMF6, SMAD1, SMAD2, SMAD4, SNRNP70, SOCS1, SOCS7, SOS1, SPTBN1, SRC, SREK1, SRI, SRPK1, SRPK2, SRPK3, SRSF1, SRSF10, SRSF11,
SRSF2, SRSF4, SRSF5, SRSF9, STAP2, STAT1, STAT2, STAT3, STAT4, STAT5A, STAT5B, STAT6, STIP1, SYK, TBK1, TES, TOMM70, TP53, TRA2A, TRA2B, TRAF2, TRAF3, TRAF5, TRAF6, TRIM21,
TRIM28, TRIM29, TRIP10, TRIP6, U2AF1, U2AF2, USP22, USP49, VASP, VAV1, VAV3, VCAM1, WAS, WASL, WNK1, XIAP, ZAP70, ZDHHC17, ZRSR2
